microRNA: cfa-miR-502
Species: Canis lupus familiaris
Database: miRDB v6.0
Method: targets predicted by MirTarget, scored from 50 to 100; a score above 80 is most likely real

Predicted targets, score 80 to 90 (20):
ARPP21 BCOR CBLL1 CLDN11 ELAVL2 ERCC6 EREG FBN2 GORASP2 H1-4 KPNA4 MED10 MFSD1 NXN PSMD11 RNF180 SNX13 UBE2H ZBTB43 ZC3H12C

Predicted targets, score 90 to 100 (8):
B4GALNT3 CSDE1 GCA MYNN NAP1L5 PREPL RBMS1 SEMA3C

Transcript models since retired from RefSeq, score 80 or more (44):
- XM_005617432
- XM_005617434
- XM_005619809
- XM_005619810
- XM_005619811
- XM_005620323
- XM_005621729
- XM_005626679
- XM_005626681
- XM_005626685
- XM_005626687
- XM_005629372
- XM_005630146
- XM_005633838
- XM_005633839
- XM_005634213
- XM_005634214
- XM_005637483
- XM_005640234
- XM_005640238
- XM_005640239
- XM_005640253
- XM_005641248
- XM_005641249
- XM_014106255
- XM_014106594
- XM_014107479
- XM_014108688
- XM_014110433
- XM_014110765
- XM_014111760
- XM_014114422
- XM_014114706
- XM_014117508
- XM_014117695
- XM_014117797
- XM_014118593
- XM_014119796
- XM_014120795
- XM_014122727
- XM_537997
- XM_539311
- XM_544717
- XM_848173
